# ZNF678 (zinc finger protein 678)

Organism: Homo sapiens
Source: ChEA3 tissue library, osteoblast
Content: genes co-expressed with the factor in samples of this tissue

Co-expressed genes (300):
XPO4, ALG10B, SMARCAD1, ZNF184, GTF3C4, CTDSPL2, AQR, SENP1, ZNF551, SMAD5, NCBP1, RIF1, BAG5, PBRM1, CAPRIN1, ALG10, HEATR1, PHIP, SMCHD1, NUP133, NRIP1, CASP8AP2, POT1, G3BP1, CHD1,
PDS5A, MTMR12, SETMAR, HLTF, ZBTB14, FASTKD2, USP37, PDS5B, ZNF92, CEP97, LTN1, ASTE1, ZMYM1, AARS1, ZNF507, CAND1, LINS1, OBI1, UBR1, MATR3, STAG1, ZNF518A, SIRT1, ANAPC1, KAT6A,
PDE7A, CTCF, THAP12, WDR35, U2SURP, PPP4R1, HEATR6, SPIN1, TMED8, APPL1, AGPS, SRBD1, CCNT1, MRPS31P4, USP22, RSBN1, RBM12, ARID2, CEP135, FANCC, N4BP2, GPD2, UTP20, POLR2B, ZBTB6,
ALMS1, FRYL, WDR36, TTC21B, ZNF180, SP3, EDRF1, BCLAF1, TOMM70, ASB7, MAGI3, ANKRD18EP, EPC2, RBM12B, QSER1, OPA1, CTNNA1, TCF12, ZKSCAN2, LCOR, TRMT5, ZSCAN12, RBM27, AHCTF1, IFT70B,
UBR7, PRKDC, PDIK1L, CNOT1, ZFP1, IPO5, WDR82, CCDC150P1, INO80, EIF4G2, SLFN11, NUP98, ZNF148, MIER3, ZNF572, POGK, ZNF107, NR2C2, CASD1, XPO1, RAPGEF6, RANBP6, GUF1, ZNF354C, ICE1,
STAG2, PAFAH1B2, ADNP, UBE3A, TET1, DHX9, MSH3, ZNF280C, ERCC6L2, NRAS, PTAR1, ZBTB33, DCAF1, GAPVD1, NUDT13, BARD1, ARL5A, CAMSAP1, MAP3K2, ADNP2, TET2, SPICE1, GNB4, MSL2, AC092835.2,
PRKAR2A, SMAD4, RBBP5, NUP153, CCDC88A, ZC2HC1A, ZNF214, TUBGCP3, ZNF587B, DENND6A, KCNIP4, SMAD1, IQGAP1, GLUD1, PRKD3, PUS7L, LRRC58, ZNF799, CEP120, MYNN, ZNF510, BCAT1, CREB1, MBNL3, ZNF823,
MED13, PIK3R4, URB2, SOCS6, ZNF627, ZNF17, RBFOX2, MCPH1, NBN, ZNF484, WRN, SLC30A6, TOPBP1, CHML, AHNAK, ACACA, FOXN2, LIN54, DHX57, KLHL9, USP24, PLEKHF2, KLHL15, RBSN, FBXO28,
TUBGCP5, BZW1, SELENOI, NHLRC2, GEMIN5, ARPP19, CDH12P2, GTF2A1, CBX5, JAK2, FER, DNAJC27, DIS3, FANCM, NUP160, KRABD2, MARCHF7, MAPK1, MYO9A, CUL2, TADA1, AGTPBP1, ZNF441, TAF2, C2orf69,
KDM1A, SP4, KIF1B, NR3C1, PHF6, TAOK1, RFC1, MED1, GRPEL2, ZNF624, PMS2, AGFG1, IBTK, ZBTB39, TAF1B, NAF1, RO60, ZMYM4, USP13, ZNF443, CRNKL1, PUS7, FBXO21, SIN3A, PARN,
CEP350, MTMR4, KIF27, OTULIN, KIAA1586, NPAT, VEZF1, XPO7, CPS1, TNPO3, KRAS, CLTC, IPO11, KIF2A, ZSCAN23, CUL5, METTL4, PGGT1B, KMT2A, TNKS, FOXJ3, SPOPL, API5, ANKRD50, TNKS2,
ZFHX4, CWC22, PUM2, AFG3L2, XRN1, PKN2, AK3P3, CNOT6L, SCML2, ZBTB24, ARMCX5, ZFP30, CEP85L, ELF2, DCAF16, ZBTB10, BLTP3B, KDM5A, ZYG11B, HACD3, SIKE1, REPS1, CEP192, ZNF782, RDX
